Organism: Homo sapiens
Source: Harmonizome dataset PID Pathways
Set type: pathway
Association: protein-pathway associations from curated pathways
Measurement: association by literature curation

Genes (65):
- BCAR1 (BCAR1 scaffold protein, Cas family member)
- ADCY7 (adenylate cyclase 7)
- CXCL8 (C-X-C motif chemokine ligand 8)
- PRKD1 (protein kinase D1)
- PLCG1 (phospholipase C gamma 1)
- HRAS (HRas proto-oncogene, GTPase)
- GNA11 (G protein subunit alpha 11)
- GNA12 (G protein subunit alpha 12)
- PRKCD (protein kinase C delta)
- LYN (LYN proto-oncogene, Src family tyrosine kinase)
- GNAO1 (G protein subunit alpha o1)
- NFKBIA (NFKB inhibitor alpha)
- RAC1 (Rac family small GTPase 1)
- GNAI3 (G protein subunit alpha i3)
- AKT1 (AKT serine/threonine kinase 1)
- CASP3 (caspase 3)
- ADRA1B (adrenoceptor alpha 1B)
- IL6 (interleukin 6)
- LPAR4 (lysophosphatidic acid receptor 4)
- LPAR1 (lysophosphatidic acid receptor 1)
- GNAQ (G protein subunit alpha q)
- GNA13 (G protein subunit alpha 13)
- GSK3B (glycogen synthase kinase 3 beta)
- TIAM1 (TIAM Rac1 associated GEF 1)
- GNG2 (G protein subunit gamma 2)
- MAPT (microtubule associated protein tau)
- CRK (CRK proto-oncogene, adaptor protein)
- TRIP6 (thyroid hormone receptor interactor 6)
- NHERF2 (NHERF family PDZ scaffold protein 2)
- GNAI2 (G protein subunit alpha i2)
- MMP2 (matrix metallopeptidase 2)
- HBEGF (heparin binding EGF like growth factor)
- JUN (Jun proto-oncogene, AP-1 transcription factor subunit)
- ADCY5 (adenylate cyclase 5)
- FOS (Fos proto-oncogene, AP-1 transcription factor subunit)
- PRKCE (protein kinase C epsilon)
- GNA14 (G protein subunit alpha 14)
- RELA (RELA proto-oncogene, NF-kB subunit)
- ADCY8 (adenylate cyclase 8)
- LPAR2 (lysophosphatidic acid receptor 2)
- MMP9 (matrix metallopeptidase 9)
- GAB1 (GRB2 associated binding protein 1)
- ADCY2 (adenylate cyclase 2)
- ADCY3 (adenylate cyclase 3)
- ADCY1 (adenylate cyclase 1)
- ARHGEF1 (Rho guanine nucleotide exchange factor 1)
- GNAI1 (G protein subunit alpha i1)
- RHOA (ras homolog family member A)
- ADCY6 (adenylate cyclase 6)
- LPAR3 (lysophosphatidic acid receptor 3)
- SRC (SRC proto-oncogene, non-receptor tyrosine kinase)
- GNAZ (G protein subunit alpha z)
- PLD2 (phospholipase D2)
- PLCB3 (phospholipase C beta 3)
- ADCY9 (adenylate cyclase 9)
- PIK3R1 (phosphoinositide-3-kinase regulatory subunit 1)
- GNB1 (G protein subunit beta 1)
- PIK3CB (phosphatidylinositol-4,5-bisphosphate 3-kinase catalytic subunit beta)
- NFKB1 (nuclear factor kappa B subunit 1)
- GNA15 (G protein subunit alpha 15)
- PXN (paxillin)
- PTK2B (protein tyrosine kinase 2 beta)
- EGFR (epidermal growth factor receptor)
- ADCY4 (adenylate cyclase 4)
- PTK2 (protein tyrosine kinase 2)

Gene set: LPA receptor mediated events
Link: http://public.ndexbio.org/#/network/4b994cde-6194-11e5-8ac5-06603eb7f303
